SSR1 (Homo sapiens): relations recorded in curated interaction databases (part 2 of 2)

SSR1 interacts with MACO1 (BioGRID) [PMID 34079125]; MAGT1 (BioGRID) [PMID 26344197]; MALSU1 (IntAct) [PMID 28877994]; MAP3K15 (BioGRID) [PMID 24981860]; MAP4 (IntAct) [PMID 28877994]; MAP7D2 (IntAct) [PMID 28877994]; MAPK1 (IntAct) [PMID 28877994]; MAPK14 (IntAct) [PMID 28877994]; MARCKS (IntAct/BioGRID) [PMID 28877994, 34079125]; MARCKSL1 (IntAct) [PMID 28877994]; MATR3 (IntAct) [PMID 28877994]; MBOAT7 (BioGRID) [PMID 34079125]; MCM3 (IntAct) [PMID 28877994]; MCM5 (IntAct) [PMID 28877994]; MDC1 (BioGRID) [PMID 22990118]; MDH1 (IntAct) [PMID 28877994]; MDH2 (IntAct) [PMID 28877994]; MED23 (IntAct/BioGRID) [PMID 25281560]; MED4 (IntAct) [PMID 28877994]; MET (IntAct/BioGRID) [PMID 35384245]; METAP2 (BioGRID) [PMID 35271311]; METTL14 (IntAct/BioGRID) [PMID 29507755]; MFGE8 (IntAct) [PMID 28877994]; MIA3 (BioGRID) [PMID 34079125]; MICAL3 (BioGRID) [PMID 34079125].
SSR1 interacts with MICALL1 (IntAct) [PMID 28877994]; MISP (IntAct) [PMID 28877994]; MMGT1 (BioGRID) [PMID 34079125]; MMS19 (BioGRID) [PMID 34079125]; MOCOS (IntAct) [PMID 28877994]; MOSPD2 (BioGRID) [PMID 34079125]; MOV10 (IntAct) [PMID 28877994]; MPRIP (IntAct) [PMID 28877994]; MSI2 (IntAct) [PMID 28877994]; MT-CO2 (BioGRID) [PMID 26344197]; MTDH (BioGRID) [PMID 34079125]; MTUS1 (IntAct) [PMID 28877994]; MTUS2 (IntAct) [PMID 28877994]; MVP (IntAct) [PMID 28877994]; MXRA7 (BioGRID) [PMID 34079125]; MYC (IntAct/BioGRID) [PMID 21150319, 35013218]; MYH9 (IntAct) [PMID 28877994]; MYL12B (IntAct) [PMID 28877994]; MYL6 (IntAct) [PMID 28877994]; MYO18A (IntAct) [PMID 28877994]; MYO1B (IntAct) [PMID 28877994]; MYO1D (IntAct) [PMID 28877994]; MYO6 (IntAct) [PMID 28877994]; MYOF (IntAct) [PMID 28877994]; NACA (IntAct) [PMID 28877994].
SSR1 interacts with NAGK (IntAct) [PMID 28877994]; NAP1L1 (IntAct) [PMID 28877994]; NAPA (IntAct) [PMID 28877994]; NAPG (IntAct) [PMID 28877994]; NBAS (BioGRID) [PMID 34079125]; NCAPD3 (IntAct) [PMID 29028794]; NCBP1 (IntAct) [PMID 28877994]; NCL (IntAct) [PMID 28877994]; NDC1 (BioGRID) [PMID 34079125]; NDE1 (IntAct) [PMID 28877994]; NDUFA9 (BioGRID) [PMID 26344197]; NDUFB8 (BioGRID) [PMID 26344197]; NDUFS2 (IntAct) [PMID 28877994]; NECAP1 (IntAct) [PMID 28877994]; NEK8 (IntAct/BioGRID) [PMID 32707033]; NEMP1 (BioGRID) [PMID 34079125]; NFKB1 (IntAct/BioGRID) [PMID 25609649, 27609421]; NHERF2 (IntAct) [PMID 28877994]; NME3 (BioGRID) [PMID 24981860]; NMRAL1 (BioGRID) [PMID 31796584]; NPC1 (BioGRID) [PMID 33144569]; NPM1 (IntAct) [PMID 28877994]; NR3C1 (BioGRID) [PMID 31182584]; NRAS (IntAct/BioGRID) [PMID 30194290]; NRBP1 (IntAct/BioGRID) [PMID 32707033].
SSR1 interacts with NSDHL (BioGRID) [PMID 34079125]; NSF (IntAct) [PMID 28877994]; NTRK1 (BioGRID) [PMID 25921289]; NUDC (IntAct) [PMID 28877994]; NUDCD2 (BioGRID) [PMID 32665550]; NUFIP2 (IntAct) [PMID 28877994]; NUMB (IntAct) [PMID 28877994]; NUP155 (BioGRID) [PMID 34079125]; NUP160 (BioGRID) [PMID 34079125]; NUP42 (BioGRID) [PMID 34079125]; NUP54 (HPRD) [PMID 8707840]; NUP98 (BioGRID) [PMID 34079125]; NWD1 (IntAct) [PMID 28877994]; OAS1 (IntAct) [PMID 28877994]; OAT (IntAct) [PMID 28877994]; OCLN (IntAct) [PMID 28877994]; OCRL (IntAct) [PMID 28877994]; ODC1 (IntAct/BioGRID) [PMID 21988832]; OGT (IntAct) [PMID 28877994]; OLA1 (IntAct) [PMID 28877994]; OSBPL8 (IntAct/BioGRID) [PMID 28877994, 34079125]; OSBPL9 (BioGRID) [PMID 34079125]; OST4 (BioGRID) [PMID 35271311]; OTULINL (BioGRID) [PMID 31056421]; P4HB (IntAct) [PMID 28877994].
SSR1 interacts with PA2G4 (IntAct) [PMID 28877994]; PABPC1 (IntAct) [PMID 28877994]; PACSIN2 (IntAct) [PMID 28877994]; PAICS (IntAct) [PMID 28877994]; PALM (IntAct) [PMID 28877994]; PALM2AKAP2 (IntAct) [PMID 28877994]; PALM3 (IntAct) [PMID 28877994]; PALS1 (IntAct) [PMID 28877994]; PANX1 (BioGRID) [PMID 34079125]; PATL1 (IntAct) [PMID 28877994]; PAWR (IntAct) [PMID 28877994]; PBXIP1 (IntAct/BioGRID) [PMID 28877994, 34079125]; PCBP1 (IntAct) [PMID 28877994]; PCBP2 (IntAct) [PMID 28877994]; PCNA (IntAct) [PMID 28877994]; PCYT1A (IntAct) [PMID 28877994]; PDCL (BioGRID) [PMID 34079125]; PDE3B (BioGRID) [PMID 34079125]; PDHA1 (IntAct) [PMID 28877994]; PDLIM1 (IntAct) [PMID 28877994]; PDLIM2 (IntAct) [PMID 28877994]; PDZD8 (BioGRID) [PMID 34079125]; PGD (IntAct) [PMID 28877994]; PGK1 (IntAct) [PMID 28877994]; PGRMC1 (BioGRID) [PMID 34079125, 35271311].
SSR1 interacts with PGRMC2 (BioGRID) [PMID 34079125, 35271311]; PHB1 (BioGRID) [PMID 26344197, 27025967]; PHB2 (IntAct/BioGRID) [PMID 26344197, 28877994]; PHGDH (IntAct) [PMID 28877994]; PICALM (IntAct) [PMID 28877994]; PIGU (BioGRID) [PMID 34079125]; PIK3C2A (IntAct) [PMID 28877994]; PKMYT1 (BioGRID) [PMID 34079125]; PKN3 (IntAct/BioGRID) [PMID 32707033]; PLBD1 (IntAct) [PMID 28877994]; PLEKHA7 (IntAct) [PMID 28877994]; PLEKHG3 (IntAct) [PMID 28877994]; PLIN3 (IntAct) [PMID 28877994]; PLS1 (IntAct) [PMID 28877994]; PLS3 (IntAct) [PMID 28877994]; PLXNB2 (BioGRID) [PMID 34079125]; PNN (IntAct) [PMID 28877994]; POLDIP2 (IntAct) [PMID 28877994]; POM121C (BioGRID) [PMID 34079125]; PON2 (IntAct) [PMID 28877994]; POR (BioGRID) [PMID 34079125]; POTEE (IntAct) [PMID 28877994]; PPA1 (IntAct) [PMID 28877994]; PPEF1 (IntAct/BioGRID) [PMID 28330616]; PPL (IntAct) [PMID 28877994].
SSR1 interacts with PPME1 (IntAct) [PMID 28877994]; PPP1CA (IntAct) [PMID 28877994]; PPP1CB (IntAct) [PMID 28877994]; PPP1R12A (IntAct) [PMID 28877994]; PPP1R9B (IntAct) [PMID 28877994]; PPP2CB (IntAct) [PMID 28877994]; PPP2R1A (IntAct) [PMID 28877994]; PREB (BioGRID) [PMID 34079125]; PRKACA (IntAct) [PMID 28877994]; PRKAG1 (IntAct) [PMID 28877994]; PRKCI (IntAct/BioGRID) [PMID 31980649]; PRMT1 (IntAct) [PMID 28877994]; PRMT5 (IntAct) [PMID 28877994]; PROCR (IntAct) [PMID 28877994]; PRPSAP2 (IntAct) [PMID 28877994]; PRSS8 (IntAct) [PMID 28877994]; PSAP (BioGRID) [PMID 22939629]; PSEN1 (IntAct/BioGRID) [PMID 25959826]; PSMC4 (BioGRID) [PMID 34079125]; PSMC5 (IntAct) [PMID 28877994]; PSMC6 (IntAct) [PMID 28877994]; PSMD11 (IntAct) [PMID 28877994]; PSMD13 (IntAct) [PMID 28877994]; PSMD6 (IntAct) [PMID 28877994]; PSMD7 (IntAct) [PMID 28877994].
SSR1 interacts with PTBP1 (IntAct) [PMID 28877994]; PTDSS1 (BioGRID) [PMID 34079125]; PTN (IntAct/BioGRID/HPRD) [PMID 16169070]; PTP4A3 (IntAct) [PMID 17353931]; PTPN1 (BioGRID) [PMID 34079125]; PTPN2 (BioGRID) [PMID 34079125]; PURA (IntAct) [PMID 28877994]; QARS1 (IntAct) [PMID 28877994]; QPRT (IntAct) [PMID 28877994]; RAB11B (BioGRID) [PMID 34079125]; RAB34 (BioGRID) [PMID 34079125]; RAB3GAP1 (BioGRID) [PMID 34079125]; RAB3GAP2 (BioGRID) [PMID 34079125]; RAB5A (IntAct/BioGRID) [PMID 31980649]; RAB5C (BioGRID) [PMID 34079125]; RABL3 (BioGRID) [PMID 34079125]; RAC1 (BioGRID) [PMID 31871319]; RAC2 (BioGRID) [PMID 31871319]; RAC3 (BioGRID) [PMID 31871319]; RAE1 (IntAct) [PMID 28877994]; RAI14 (IntAct) [PMID 28877994]; RALBP1 (IntAct) [PMID 28877994]; RALY (IntAct) [PMID 28877994]; RARS1 (IntAct) [PMID 28877994]; RBBP5 (IntAct) [PMID 28877994].
SSR1 interacts with RBM4 (IntAct) [PMID 28877994]; RCN1 (IntAct) [PMID 28877994]; RDX (IntAct) [PMID 28877994]; RECQL4 (BioGRID) [PMID 29229926]; REEP2 (BioGRID) [PMID 34079125]; REEP5 (BioGRID) [PMID 34079125]; REPS1 (IntAct) [PMID 28877994]; RETREG1 (BioGRID) [PMID 34079125]; RFC4 (IntAct) [PMID 28877994]; RHOA (BioGRID) [PMID 31871319]; RHOC (BioGRID) [PMID 31871319]; RHOD (BioGRID) [PMID 31871319]; RHOF (BioGRID) [PMID 31871319]; RHOG (BioGRID) [PMID 31871319]; RHOH (BioGRID) [PMID 31871319]; RIGI (BioGRID) [PMID 32513696]; RINT1 (BioGRID) [PMID 34079125]; RND2 (BioGRID) [PMID 31871319]; RNF128 (BioGRID) [PMID 32614325]; RNF8 (BioGRID) [PMID 35831895]; RNH1 (IntAct) [PMID 28877994]; RP2 (IntAct) [PMID 28877994]; RPL11 (BioGRID) [PMID 35271311]; RPL13 (BioGRID) [PMID 35271311]; RPL19 (BioGRID) [PMID 35271311].
SSR1 interacts with RPL23A (BioGRID) [PMID 34079125]; RPL35 (BioGRID) [PMID 35271311]; RPL4 (IntAct/BioGRID) [PMID 28877994, 35271311]; RPL5 (IntAct/BioGRID) [PMID 28877994, 35271311]; RPL6 (IntAct) [PMID 28877994]; RPL7A (BioGRID) [PMID 34079125]; RPLP0 (IntAct) [PMID 28877994]; RPN1 (IntAct/BioGRID) [PMID 26344197, 28877994, 32788342, 34079125, 35271311]; RPN2 (BioGRID) [PMID 34079125, 35271311]; RPRD1B (IntAct) [PMID 28877994]; RPS3A (BioGRID) [PMID 34079125]; RPS6KB2 (BioGRID) [PMID 25324306]; RPSA (IntAct) [PMID 28877994]; RRBP1 (IntAct/BioGRID) [PMID 28877994, 34079125]; RSPRY1 (IntAct) [PMID 28877994]; RTF2 (IntAct) [PMID 28877994]; RTN1 (BioGRID) [PMID 34079125]; RTN3 (BioGRID) [PMID 34079125]; RTN4 (BioGRID) [PMID 34079125]; SAFB (IntAct) [PMID 28877994]; SCD (BioGRID) [PMID 34079125]; SCFD1 (BioGRID) [PMID 34079125]; SDC4 (IntAct) [PMID 28877994]; SEC13 (IntAct) [PMID 28877994]; SEC16A (BioGRID) [PMID 34079125].
SSR1 interacts with SEC22B (BioGRID) [PMID 34079125]; SEC23A (IntAct) [PMID 28877994]; SEC23B (IntAct) [PMID 28877994]; SEC23IP (BioGRID) [PMID 34079125]; SEC24A (BioGRID) [PMID 34079125]; SEC24B (BioGRID) [PMID 34079125]; SEC24C (IntAct) [PMID 28877994]; SEC61A1 (IntAct) [PMID 22314232]; SEC61B (IntAct/BioGRID) [PMID 17380188, 25877867, 34079125, 35271311]; SEC62 (BioGRID) [PMID 34079125]; SEC63 (BioGRID) [PMID 33957083, 34079125]; SEH1L (IntAct) [PMID 28877994]; SEMA7A (IntAct) [PMID 28877994]; SENP1 (BioGRID) [PMID 34079125]; SENP2 (BioGRID) [PMID 34079125]; SEPHS1 (IntAct) [PMID 28877994]; SEPTIN2 (IntAct) [PMID 28877994]; SEPTIN7 (IntAct) [PMID 28877994]; SERPINA1 (IntAct/BioGRID) [PMID 17380188]; SERPINB1 (IntAct) [PMID 28877994]; SERPINF2 (IntAct/BioGRID) [PMID 21988832]; SERPINH1 (IntAct) [PMID 28877994]; SET (IntAct) [PMID 28877994]; SETD1A (IntAct) [PMID 28877994]; SF1 (IntAct) [PMID 28877994].
SSR1 interacts with SFPQ (IntAct) [PMID 28877994]; SFXN1 (BioGRID) [PMID 22939629]; SGF29 (IntAct) [PMID 28877994]; SGTA (IntAct) [PMID 28877994]; SH3GL1 (IntAct) [PMID 28877994]; SH3KBP1 (IntAct) [PMID 28877994]; SHKBP1 (IntAct) [PMID 28877994]; SIPA1L3 (IntAct) [PMID 28877994]; SLBP (IntAct) [PMID 28877994]; SLC12A2 (BioGRID) [PMID 34079125]; SLC2A1 (IntAct) [PMID 28877994]; SLC2A3 (IntAct) [PMID 28877994]; SLC33A1 (BioGRID) [PMID 34079125]; SLC3A2 (IntAct) [PMID 28877994]; SLC4A7 (BioGRID) [PMID 34079125]; SLC6A15 (BioGRID) [PMID 34079125]; SLMAP (BioGRID) [PMID 34079125]; SMCR8 (BioGRID) [PMID 34079125]; SMIM12 (BioGRID) [PMID 34079125]; SMN1 (IntAct) [PMID 28877994]; SMN2 (IntAct) [PMID 28877994]; SMPD4 (BioGRID) [PMID 34079125]; SMPDL3B (IntAct) [PMID 28877994]; SMTN (IntAct) [PMID 28877994]; SNAP29 (BioGRID) [PMID 34079125].
SSR1 interacts with SNAP47 (BioGRID) [PMID 34079125]; SND1 (BioGRID) [PMID 34079125]; SNRNP70 (IntAct) [PMID 28877994]; SNW1 (IntAct) [PMID 28877994]; SNX19 (BioGRID) [PMID 34079125]; SNX27 (BioGRID) [PMID 34315543]; SNX9 (IntAct) [PMID 28877994]; SOAT1 (BioGRID) [PMID 34079125]; SORBS1 (IntAct) [PMID 28877994]; SORBS2 (IntAct) [PMID 28877994]; SORBS3 (IntAct) [PMID 28877994]; SORD (IntAct) [PMID 28877994]; SORT1 (IntAct/BioGRID) [PMID 26496610]; SPCS2 (BioGRID) [PMID 34079125]; SPECC1 (IntAct) [PMID 28877994]; SPECC1L (IntAct) [PMID 28877994]; SPINT1 (IntAct) [PMID 28877994]; SPRTN (BioGRID) [PMID 33567341]; SPTAN1 (IntAct) [PMID 28877994]; SPTBN1 (IntAct) [PMID 28877994]; SQSTM1 (IntAct) [PMID 28877994]; SRC (IntAct) [PMID 28877994]; SRP54 (BioGRID) [PMID 34079125]; SRP72 (BioGRID) [PMID 34079125, 35271311]; SRPRA (BioGRID) [PMID 34079125].
SSR1 interacts with SRPRB (BioGRID) [PMID 34079125]; SRRM2 (IntAct) [PMID 28877994]; SRRT (IntAct) [PMID 28877994]; SRSF1 (BioGRID) [PMID 22939629]; SSB (IntAct) [PMID 28877994]; SSR2 (BioGRID/HPRD) [PMID 7916687, 33961781]; SSR3 (BioGRID/HPRD) [PMID 7916687, 26344197, 34079125]; SSR4 (IntAct/BioGRID/HPRD) [PMID 7916687, 17380188, 26344197]; ST7 (BioGRID) [PMID 29395067, 34079125]; STARD10 (IntAct) [PMID 28877994]; STBD1 (BioGRID) [PMID 34079125]; STIM1 (BioGRID) [PMID 34079125]; STIM2 (BioGRID) [PMID 34079125]; STING1 (IntAct) [PMID 29251827]; STK32C (IntAct/BioGRID) [PMID 32707033]; STOML2 (IntAct) [PMID 28877994]; STON2 (IntAct) [PMID 28877994]; STRAP (IntAct) [PMID 28877994]; STT3B (BioGRID) [PMID 34079125]; STUB1 (IntAct) [PMID 28877994]; STX18 (BioGRID) [PMID 34079125]; STX3 (IntAct) [PMID 28877994]; STX4 (BioGRID) [PMID 34079125]; STX5 (BioGRID) [PMID 34079125]; SUCO (BioGRID) [PMID 34079125].
SSR1 interacts with SUGP1 (IntAct) [PMID 28877994]; SUGT1 (IntAct) [PMID 28877994]; SUN1 (BioGRID) [PMID 34079125]; SUN2 (BioGRID) [PMID 34079125]; SURF4 (BioGRID) [PMID 34079125]; SYAP1 (BioGRID) [PMID 34079125]; SYNCRIP (IntAct) [PMID 28877994]; SYNE1 (BioGRID) [PMID 34079125]; SYNE2 (BioGRID) [PMID 34079125]; SYNE3 (BioGRID) [PMID 34079125]; SYNJ1 (IntAct) [PMID 28877994]; SYNPO (IntAct) [PMID 28877994]; TACC1 (BioGRID) [PMID 34079125]; TALDO1 (IntAct) [PMID 28877994]; TARDBP (IntAct) [PMID 28877994]; TBC1D2 (IntAct) [PMID 28877994]; TBC1D4 (IntAct) [PMID 28877994]; TBL1XR1 (IntAct) [PMID 28877994]; TBL2 (IntAct/BioGRID) [PMID 28877994, 34079125]; TCEA1 (IntAct) [PMID 28877994]; TCOF1 (IntAct) [PMID 28877994]; TCP1 (BioGRID) [PMID 22939629]; TCTN3 (IntAct/BioGRID) [PMID 26638075]; TECR (BioGRID) [PMID 26344197]; TEX2 (BioGRID) [PMID 34079125].
SSR1 interacts with TEX264 (BioGRID) [PMID 34079125]; TFG (IntAct) [PMID 28877994]; TFRC (IntAct) [PMID 28877994]; TGOLN2 (BioGRID) [PMID 35696571]; THG1L (IntAct) [PMID 28877994]; THOC6 (IntAct) [PMID 28877994]; TIMM50 (IntAct) [PMID 28877994]; TJP1 (IntAct) [PMID 28877994]; TJP2 (IntAct) [PMID 28877994]; TJP3 (IntAct) [PMID 28877994]; TMCO1 (BioGRID) [PMID 34079125]; TMED10 (BioGRID) [PMID 35271311]; TMED8 (BioGRID) [PMID 34079125]; TMEM106B (BioGRID) [PMID 33545068]; TMEM106C (BioGRID) [PMID 34079125]; TMEM109 (BioGRID) [PMID 34079125]; TMEM131 (BioGRID) [PMID 34079125]; TMEM131L (BioGRID) [PMID 34079125]; TMEM199 (BioGRID) [PMID 34079125]; TMEM201 (BioGRID) [PMID 34079125]; TMEM209 (BioGRID) [PMID 34079125]; TMEM214 (BioGRID) [PMID 34079125]; TMEM216 (IntAct/BioGRID) [PMID 26638075]; TMEM230 (BioGRID) [PMID 34079125]; TMEM38B (BioGRID) [PMID 34079125].
SSR1 interacts with TMEM43 (IntAct) [PMID 28877994]; TMEM9 (BioGRID) [PMID 34079125]; TMOD1 (IntAct) [PMID 28877994]; TMOD3 (IntAct) [PMID 28877994]; TMPO (IntAct/BioGRID) [PMID 28877994, 34079125]; TMT1A (BioGRID) [PMID 34079125]; TMX1 (BioGRID) [PMID 26344197, 34079125]; TMX4 (BioGRID) [PMID 34079125]; TNIP2 (BioGRID) [PMID 27609421]; TNKS1BP1 (IntAct) [PMID 28877994]; TNRC6A (IntAct) [PMID 28877994]; TNRC6B (IntAct) [PMID 28877994]; TOM1 (IntAct) [PMID 28877994]; TOMM40 (IntAct) [PMID 28877994]; TOR1AIP1 (BioGRID) [PMID 34079125]; TOR1AIP2 (BioGRID) [PMID 34079125]; TOX3 (BioGRID) [PMID 34079125]; TP53I11 (BioGRID) [PMID 34079125]; TPM1 (IntAct) [PMID 28877994]; TPT1 (BioGRID) [PMID 35271311]; TRIM13 (BioGRID) [PMID 34079125]; TRIM28 (IntAct/BioGRID) [PMID 28877994, 29955894]; TRIM67 (BioGRID) [PMID 36215168]; TRIOBP (IntAct) [PMID 28877994]; TRPM7 (BioGRID) [PMID 34079125].
SSR1 interacts with TUBA1A (IntAct/BioGRID) [PMID 29568061]; TUBA1B (IntAct) [PMID 28877994]; TUBA1C (BioGRID) [PMID 34079125]; TUFM (IntAct) [PMID 28877994]; TWF1 (IntAct) [PMID 28877994]; TWF2 (IntAct) [PMID 28877994]; TYRO3 (IntAct/BioGRID) [PMID 35384245]; TYW1 (BioGRID) [PMID 34079125]; UACA (IntAct) [PMID 28877994]; UBB (IntAct/BioGRID) [PMID 28877994, 34079125]; UBE2J1 (BioGRID) [PMID 34079125]; UBIAD1 (BioGRID) [PMID 34079125]; UBXN1 (IntAct) [PMID 28877994]; UBXN4 (BioGRID) [PMID 34079125]; UBXN8 (BioGRID) [PMID 34079125]; UFL1 (BioGRID) [PMID 32807901, 34079125]; UNC45A (IntAct) [PMID 28877994]; UQCRC2 (BioGRID) [PMID 26344197]; USE1 (BioGRID) [PMID 34079125]; USP33 (BioGRID) [PMID 34079125]; USP48 (BioGRID) [PMID 36607699]; USP5 (IntAct) [PMID 28877994]; USP7 (IntAct) [PMID 28877994]; UTP14A (IntAct/BioGRID/HPRD) [PMID 16169070]; VANGL1 (BioGRID) [PMID 34079125].
SSR1 interacts with VANGL2 (BioGRID) [PMID 34079125]; VAPA (BioGRID) [PMID 34079125]; VAPB (BioGRID) [PMID 34079125]; VCL (IntAct) [PMID 28877994]; VCP (IntAct) [PMID 28877994]; VDAC3 (BioGRID) [PMID 26344197]; VEZT (BioGRID) [PMID 34079125]; VHL (IntAct) [PMID 17353931]; VIL1 (IntAct) [PMID 28877994]; VIRMA (BioGRID) [PMID 29507755]; VKORC1L1 (BioGRID) [PMID 34079125]; VMP1 (BioGRID) [PMID 34079125]; VPS13A (BioGRID) [PMID 34079125]; VPS26A (IntAct) [PMID 28877994]; VPS37B (IntAct) [PMID 28877994]; VRK2 (BioGRID) [PMID 34079125]; VTA1 (IntAct) [PMID 28877994]; WDR1 (IntAct) [PMID 28877994]; WDR18 (IntAct) [PMID 28877994]; WDR41 (BioGRID) [PMID 34079125]; WDR5 (IntAct) [PMID 28877994]; WDR77 (IntAct) [PMID 28877994]; WDR82 (IntAct) [PMID 28877994]; WFS1 (BioGRID) [PMID 34079125]; WWOX (BioGRID) [PMID 30619736, 34079125].
SSR1 interacts with XRCC1 (IntAct) [PMID 28877994]; XRCC5 (IntAct) [PMID 28877994]; XRCC6 (IntAct) [PMID 28877994]; XRN1 (IntAct) [PMID 28877994]; XRN2 (IntAct) [PMID 28877994]; YAP1 (IntAct) [PMID 28877994]; YBX1 (IntAct) [PMID 28877994]; YES1 (IntAct) [PMID 28877994]; YIF1A (BioGRID) [PMID 34079125]; YKT6 (BioGRID) [PMID 34079125]; YWHAE (IntAct) [PMID 28877994]; ZBED1 (IntAct) [PMID 28877994]; ZC3H18 (BioGRID) [PMID 29298432]; ZC3HAV1 (BioGRID) [PMID 34079125]; ZCCHC3 (IntAct) [PMID 28877994]; ZNF598 (BioGRID) [PMID 28685749]; ZNF703 (IntAct) [PMID 28877994]; ZW10 (BioGRID) [PMID 34079125].
SSR1 is in a complex with SSR2 (IntAct) [PMID 14681455, 28218252, 36697828]; SSR3 (IntAct) [PMID 14681455, 28218252, 36697828]; SSR4 (IntAct) [PMID 14681455, 28218252, 36697828].